Organism: Macaca mulatta
Source: Gene Ontology annotations
Aspect: biological process
Evidence codes: IBA biological aspect of ancestor; IEA electronic annotation

Genes annotated directly (5):
- NOPCHAP1 (NOP protein chaperone 1): involved in, IEA; IBA
- SNU13 (small nuclear ribonucleoprotein 13): involved in, IEA
- NUFIP1 (nuclear FMR1 interacting protein 1): involved in, IBA; IEA
- PIH1D1 (PIH1 domain containing 1): involved in, IEA; IBA
- ZNHIT6 (zinc finger HIT-type containing 6): involved in, IBA; IEA

Genes annotated directly: involved in, IBA (4):
A0A1D5R8E6 PIH1D2 RUVBL1 ZNHIT3

GO term: box C/D snoRNP assembly
The aggregation, arrangement and bonding together of proteins and a box C/D snoRNA to form a box C/D small nucleolar ribonucleoprotein (snoRNP) complex.
Identifier: GO:0000492
Synonyms: box C/D small nucleolar ribonucleoprotein complex assembly
Parent terms: is a small nucleolar ribonucleoprotein complex assembly
